N-acylneuraminate-9-phosphate synthase activity
Mus musculus, Gene Ontology annotations

Catalysis of the reaction: H2O + phosphoenolpyruvate + N-acyl-D-mannosamine 6-phosphate = phosphate + N-acylneuraminate 9-phosphate.

Identifier: GO:0047444
Synonyms: N-acetylneuraminic acid phosphate synthase activity
Parent terms: is a transferase activity, transferring alkyl or aryl (other than methyl) groups
Aspect: molecular function
Evidence codes: IBA biological aspect of ancestor; IDA direct assay; IEA electronic annotation; ISO sequence orthology

Genes annotated directly (1):
- Nans (N-acetylneuraminic acid synthase (sialic acid synthase)): enables, IDA PMID:10873658; IDA (occurs in cytosol) PMID:10873658; IEA; IBA; 1 more
